super elongation complex
Xenopus laevis, Gene Ontology annotations

A transcription elongation factor complex that increases the overall rate of RNA polymerase II transcription elongation by suppressing transient polymerase pausing. At minimum, the complex contains a transcription factor of the ELL family, an EAF protein, and an AFF family protein or distant relative and most likely also P-TEFb and AF9 or ENL. The complex is conserved from yeast to humans. In Schizosaccharomyces pombe it contains Ell1, Eaf1, and Ebp1, but it is absent from S. cerevisiae.

Identifier: GO:0032783
Parent terms: is a transcription elongation factor complex
Aspect: cellular component
Evidence codes: IEA electronic annotation

Genes annotated directly: part of, IEA (4):
- eaf1.S (ELL associated factor 1 S homeolog)
- eaf2.L (ELL associated factor 2 L homeolog)
- eaf2.S (ELL associated factor 2 S homeolog)
- eaf1.L (ELL associated factor 1 L homeolog)
